Transcription factor: HNF1A (HNF1 homeobox A)
Species: Homo sapiens
Database: TransmiR v3, literature

Activated microRNAs (4):
- hsa-mir-194: PMID 28465351, 22264233, 18492795, 18029763
- hsa-mir-192: PMID 18492795, 22264233, 28465351
- hsa-mir-194-2: PMID 18492795, 26221053
- hsa-mir-122: PMID 19617899, 20842632
